ZNF76 (zinc finger protein 76) (part 2 of 2)
Homo sapiens, TFLink, small- and large-scale evidence

Targets, continued:
IRF2BP1, PAPOLG, SACK1G, BRCC3, CYCS, SNIP1, TBC1D7, GNL1, POLD2, E2F3, EXOSC3, ZNF256, ZNF540, PARK7, USP35, TCEA2, CALR3, PPP5D1P, PEX26, GOLPH3L, SLC12A2, CDON, LARS1, ADPRS, ZNF554,
FIG4, NECAB3, POLDIP3, C12orf76, ACOX3, HBS1L, CPOX, STRN3, EEF2K, MLST8, NFYA, PIGV, NUP42, ZNF165, ARMC1, PTP4A1, NDUFS4, POLR1B, MTBP, CINP, NDUFV1, ZNF805, STX18, STXBP1, PDF,
DLG4, MRPL18, IRGQ, BOD1L1, CALM2, SLC5A6, LRRC9, FBXO36, COQ8A, AJUBA, FBLL1, ISCU, ZNF222, TBCE, ATP2A2, PRCC, TMEM242, CCSAP, MED25, ABCB10, TRIM35, ZNF235, USP1, PHRF1, CCT7,
SUPV3L1, SZRD1, NDUFAF5, LRWD1, VPS35L, EIF5B, NTN4, PIK3R2, TIAM1, PSMB3, ZNF263, ADCK5, ZNF584, PPP3CC, DIXDC1, EMC7, IPO8, LSM2, ANKRD52, ZNF140, PLCB4, CNIH3, TMCC2, KLHL9, DDX50,
BLOC1S2, KCTD5, USP38, NRG2, RPL37, DNAJB9, GRAMD1A, RPS18, FAM3C, RBM33, KCND3, SF3B2, SLC30A6, MACROD1, SLC27A4, SNTB1, FAM133A, TAB2, TAS2R14, ARL2, PARP11, ZNF764, FTO, OSCAR, BANF1,
ARHGAP44, PPP1R35, ERCC8, TAX1BP3, ETV2, NSUN4, CDK16, LARP1, EIF2S3, EXOC4, C10orf143, CHCHD3, FFAR4, DDX39B, RSRC1, NPRL3, GPATCH3, POLR2C, BLTP3A, PARPBP, HYPK, INSIG2, ZNF285, HMG20B, CYREN,
CTU1, OTUD5, EEF1E1, DUSP18, ISG15, MICU1, TUT7, MATCAP1, RASAL2, CREBZF, CDC42, AK9, CSNK1D, PIERCE2, MCMBP, DNAJB1, STMN1, ABHD11, NSUN6, FBN2, ETFB, CAB39L, C1orf35, SMIM12, PIDD1,
CREB3, EMC2, WDR73, RARA, EWSR1, ISYNA1, JMJD6, NEK7, VKORC1, DUSP7, NF1, DTWD2, CSTF1, RPL36A-HNRNPH2, TTC13, BCL2L13, DHRS11, NFRKB, CEP152, TALDO1, STRN, SOD2, ARHGEF1, DHX30, E2F8,
THAP5, PTGR1, CHD2, ACAD9, HOXC13, PPP1R12B, LARP4, RBM8A, ZNF444, PTK6, MRPS31, MAN2A1, YY1AP1, NUF2, PRKD3, PGLS, CCDC92, NMRAL1, TENM4, SLC33A2, GOLGA2, ITPA, STRN4, SPTLC1, MPV17,
NUDT16, KATNAL1, POLDIP2, SEC23IP, CCAR2, SNRPE, TMEM245, DDX1, NOXO1, ARPC5L, RBM26, ZNF609, DNAJC7, EAPP, ORAI3, THAP7, MMAB, ZMYM4, MAX, NIF3L1, RIF1, ARHGEF39, BCORL1, CAMK2N1, POGLUT2,
ANKRD37, STOML1, MIEF1, SGTA, YTHDF1, FBXO46, ANKRD24, TBC1D24, LARGE1, SLC7A7, IL17RC, YJU2, NR2C1, PQBP1, RAD51B, METTL8, PLPP7, TRMT13, NUP85, TMTC3, TOP3A, TSNAX, SOCS5, KDM2A, RPL14,
CLSPN, EFCAB7, WDR70, MTHFD2, AGFG1, RBAK, FAHD1, MPLKIP, ZNF350, H2BC18, NKAIN4, LRRC49, SIRT4, DNAH14, KCNC3, MSL3, ELMOD2, ZKSCAN2, GALNTL5, EXOSC8, ELF1, DFFA, PPP1R3F, NCDN, HDGFL2,
RFLNA, ERH, TFAM, HM13, MATR3, DYNC2I2, GRK6, FUNDC1, ZNF354C, TNFRSF9, SCRIB, SMARCD2, ENTPD6, PPP1R14B, PCED1A, AIFM1, DAB1, YIPF2, GOLGA3, UPK2, SLC31A1, QTRT1, DRC9, PACC1, NELFE,
NDUFV3, TPPP, UBXN6, WDR6, GTF3C6, KANSL2, HERPUD2, ARF3, RPS20, TOR1AIP2, SLC22A4, TMEM126B, NONO, SYNJ1, CDC45, EMC1, NCBP2, CHCHD4, ARRDC2, METTL15, SYCE3, TMCC1, SNX12, PRDM5, SCP2,
RAD51AP1, TMEM127, R3HDM1, RLF, ZFYVE1, SEPTIN11, TRMT1L, RAB1A, DCAF10, TK1, DNM2, PTCD3, ZNF529, ZNF408, DDX49, NBEAL1, S1PR1, R3HCC1L, JUNB, TCTN1, METTL1, INPP5K, CEND1, GPHRA, SENP8,
LRTOMT, ST3GAL2, PPM1L, IFT54, GTPBP10, GBF1, BRD8, HPCAL1, PRR5L, SATB1, TBC1D31, CDK6, COX7B, MED18, RPP40, GTF2H4, TMEM63A, TXLNG, LASP1, OSGIN2, TMEM230, DICER1, PDE4A, ZNF76, RNF216,
TMED10, ZCCHC10, GBA1, ARL5B, RNPC3, UCK1, WDR12, CAPN15, VARS2, ERC1, CAND1, KDELR2, LMNB1, WAPL, TSR3, NCBP2AS2, ZNF566, CCDC107, ZNF567, CRTC2, RAB11A, HNRNPL, BCL2L2, SCFD2, IFRD1,
LMAN2, PGAP2, COX4I1, MRPL40, ZNF417, QSER1, MOSPD2, EPC1, DNTTIP1, ZBTB17, VPS50, LATS1, ZNF569, HMGCL, KIZ, TIMM17A, RPTOR, CRCP, RPL18A, THAP3, ARL4A, SLC1A5, PNPLA8, ZFYVE9, TBC1D16,
CDKN2C, TTC23, DLG2, GATB, CCDC38, REXO1, SSR2, SNRPD2, MRPS11, KIF23, KCP, NCAM1, RRP7A, CCDC186, APP, ALKBH2, TLE4, WFDC3, RBM34, TIMM10, TOR1A, CPNE8, RUSC1, ZNF443, MLLT10,
CCNL2, BYSL, HSPA1B, ZFTA, MAP3K6, GCAT, KBTBD8, TYMS, LCORL, COMMD4, CDCA7, PPIB, HJV, TTI2, MAP7D1, ZNF112, ZNF547, POC5, PCIF1, DNAAF4, PGAP1, CNOT2, NDUFA9, MLEC, CHAMP1,
TYW5, CCDC24, SENP6, ACBD3, MICOS13, FOXJ3, LAMP1, RIOX1, DHPS, CDK13, COMMD1, RSRP1, MED29, ATIC, USP20, SLC25A27, CRADD, TMED9, ALG8, TMEM62, TRIP12, ZNF428, CORO7, DHTKD1, ACTN4,
EOLA1, PEX1, NAA15, LRRC46, MRPL51, EIF5A, BRD2, DRG1, MOK, CYC1, KBTBD2, MSL1, MCEE, RTL8B, EXD3, CENPO, MISFA, PAN3, WDCP, KCNK5, NEK11, GID4, HSPB9, AMDHD1, CDC6,
ASPHD1, PYGB, CWC27, SRP19, HYAL2, AASDH, SNX13, MZF1, EARS2, PARP1, CARS1, GRK5, YY1, PTPA, ICE1, DDX47, ZNF875, RUSF1, TMUB2, ANAPC10, TMEM63C, CD70, DNAJB11, RPL7, COQ10B,
MICAL1, MARS1, USP16, HES7, SNAPC4, SPPL2A, UTP20, KPNA5, ATP6V1F, LTAP1, KLHL28, ZMYM5, PHB1, FYCO1, ITSN1, AP1G2, ZNF689, NAA38, JTB, HLA-DQA1, NFKB1, OPHN1, ZNF629, COMMD9, LGMN,
ABLIM3, SPECC1, ELL, GSKIP, LRP6, MRPS30, ERBB2, PSMC2, PDE7A, THBD, ZNF628, NR1H3, SMIM26, VEZT, UCHL5, NEK3, CLBA1, EXOSC4, SLC31A2, ADGRB2, COPG1, EGLN2, DONSON, GAS1, GRB2,
CEP295, RHOBTB3, PAN2, MRPL13, PPP1R14A, EDC3, HOXA6, ISCA1, BRCA1, NEO1, IFT70B, NPTN, REPIN1, ZNF501, TOB2, MRTFB, ARMH3, THOC3, NDRG4, SELENOO, RTTN, ORMDL2, PLOD3, PHKG2, RXFP4,
INKA2, NEK9, TRABD2B, CLCN7, PRRG2, KDSR, NOC4L, PSMG2, ABCF3, PIAS4, BNIP1, TMT1B, TPX2, TASOR, MAP9, MLF1, FIGN, SPAG16, ESRRB, ACTL6B, NAT1, ABCC4, CHST10, CTDSP2, CHKA,
AGO3, IPO4, CARD8, PRMT3, RTEL1, SPRY4, PTGES3, ZCCHC17, SALL2, NMT1, TRUB2, ECE1, SERPINI1, MAVS, ZNF749, SCO1, ZDHHC16, MDM4, TRIR, ZNRF2, TRIM52, HSF2BP, DDX55, ZNF771, JAK2,
TRAPPC11, PAX2, GLYATL1, GABPB1, SSR3, TMEM131, PRPF19, ZNF296, RPL27, TTC8, NEIL1, SNX5, ING3, UBE2Z, EIF3E, INO80C, CD59, AURKAIP1, MBTPS2, BRAP, FAM168A, CMAS, ACTRT3, CENATAC, CCDC137,
RPL18, MRPL37, NDC1, PRPF18, PEX5, PIWIL4, PTDSS2, FBXO10, C1RL, LDHB, PRICKLE3, PPA2, TTI1, NDUFAB1, ZNF286B, DYNLT3, TMEM80, LRRC8E, CTPS2, SYF2, BCL7A, ANP32E, SLC38A1, OARD1, KAT2A,
RAMAC, GJA3, MRM3, ZCWPW2, ZNF251, TTC31, PAGR1, NCK2, ABCB8, UMAD1, POFUT1, IFT56, LMBRD2, OVCA2, CHMP4A, FAM174C, PSMG4, SGMS1, RARB, RBBP9, DKKL1, ZNF613, PCYT1A, COG8, MAP2K2,
DEDD2, LSM4, UBXN11, DCUN1D3, ZNF383, NOPCHAP1, ACYP1, SAP30BP, KHSRP, NAGA, DRC4, TTLL11, FBXO33, AHDC1, NDUFB11, ARNT2, RNF115, ZNF606, ILF3, COG3, FBXL5, RAB5A, LCMT1, IKBIP, WDR31,
TMOD3, NAE1, CHID1, TMEM248, YAF2, ARSK, UBE2D3, DNAJC10, JADE3, AGPAT3, MED24, RNF141, ADAR, CFAP69, HEXIM2, CNP, THEM6, TRIP10, MORF4L1, CA5B, CCT6B, SIM2, CTIF, C3orf38, MAP2K5,
HDLBP, CAPNS1, ZNF169, TAF1, NEK2, HOXB9, SDCCAG8, SLC35E2A, POLR3E, ATF2, GGA1, KCNJ4, UBR2, IBA57, L3MBTL2, DYNC2I1, TMEM33, PACRG, STC2, TTBK1, C7orf25, GMPR2, TCTA, HOOK1, TMEM69,
ZNF410, MESD, CDC14B, GFER, DCP2, ZNF24, TUFM, ZNF576, BRF2, ARHGEF7, TTLL1, LYRM1, AP3S2, SIL1, XKR6, SHF, HMG20A, UBR4, ZBTB4, GM2A, PCOLCE, TTLL13, MARF1, FGF9, ZNF484,
PEX14, DUS1L, PGRMC2, KMT2B, DCAF6, MPZL3, AASS, USF1, CDKN2B, PPHLN1, HMGXB3, TMEM94, CBR3, CEBPG, SNW1, PRR34, GIPC2, NAXD, ADGRE3, FBXL19, REX1BD, PHLPP1, KIN, DTD1, SLC35E4,
TTC9B, KAT7, HMBOX1, CKS1B, GALK2, FIS1, CFAP77, SLC25A20, CDK4, EMC6, PJA2, AHCTF1, KIAA0753, HIKESHI, NEGR1, ZDHHC23, TMTC2, HIRA, NAPEPLD, XK, CCDC142, ERRFI1, TSC1, PARL, C12orf43,
KCTD10, NOP16, ENPP3, RAB3A, TRMT10B, AVPI1, CTSA, NMNAT1, MED22, CAAP1, PUS3, CABLES2, TMEM147, BAZ2B, EXTL2, GLS2, RPL32, ZNF664, TRIQK, SMPD4, RPS27L, GTF3C2, ATOSA, PNO1, GCFC2,
ZNF181, EFHB, FSD1, CETN2, PPIL3, SUGP1, RDH10, CFDP1, ZIK1, OTUB1, ALDH7A1, CKS2, ZNF684, MYBL1, HOGA1, PARP16, PAFAH2, CHAC1, PLA2G6, ZKSCAN8, VAMP4, CCNH, RSRC2, PAIP2, ZNF382,
RAD23A, PTRH1, IFI6, PRAF2, PDE4DIP, SGSM3, KLHL11, PSTK, MFSD12, VPS8, ATG5, B3GALNT2, FUBP1, RNF150, USP27X, ATP5MK, SUV39H1, NOTCH1, SLC35A5, LTN1, POLR1F, SFT2D2, DIP2A, DNAJB12, XRCC3,
CLPP, MME, PGBD4, PACSIN1, LTA4H, ZNF614, HOOK2, TRAPPC3, ZBTB12, ACACB, GATM, DNM1, PIP4K2B, HECTD4, PLPPR1, GGNBP2, KDM1A, MPPE1, TGS1, CCDC28A-AS1, POLE4, DRC7, MTREX, UTP18, AP5M1,
RPL12, HDAC6, FMC1, ZNFX1, PFDN5, PPP6R1, EHMT1, SAV1, PTGES2, LHPP, SYT3, TTLL12, TSHZ2, SEPTIN1, WDFY2, PPIL2, ARFRP1, PHF5A, UHMK1, NPRL2, TMEM43, KDM4D, ZC4H2, MCTS1, COG4,
SMIM15, MID2, RNGTT, VPS52, CYB561D2, BECN1, BLOC1S5, DR1, PPP1R18, ZNF75D, DENND4B, DHX34, OSMR, IRF9, SNAP47, CHCHD6, THAP2, EXOC6B, NUDT9, PPP4R3B, RIPPLY2, GPR161, GATAD2B, RNASEH2A, UBE2F-SCLY,
STEEP1, GRM2, CFAP210, ALG2, TMEM98, RUBCN, SCAF4, ZNF195, ASTE1, SLC35A1, FRMD4A, HIPK3, RPP14, NUDT18, ZNF232, PSIP1, ZER1, PLEKHM3, MGA, EIF3L, LNP1, GFM2, DLK2, PDHB, WARS1,
INTS13, SLC30A5, RAD18, IKZF4, GNPTG, TRNAU1AP, ARV1, ODR4, MMP24OS, SH3BGR, ADAMTS1, ROBO1, PSMD11, ACO2, MOCS1, RB1CC1, RPL31, FEM1B, USP22, CBX1, SLC7A6, TRMT1, RRAS, RPL35A, CEP97,
NCBP3, CDC40, CIAO2A, CREBRF, SRCAP, BTG2, JOSD2, ABRAXAS2, ARL2-SNX15, BZW1, PAK2, TMEM68, SECISBP2L, PHYHD1, ZNF688, SON, ANKRD54, CLPB, CYB5R5, SLIT2, ATP5F1A, MTCH1, MGME1, PROSER3, KDM5A,
INO80E, FAM149B1, SNX14, MALSU1, ING5, TRABD, MTNAP1, DIMT1, TRDMT1, RBFOX2, SLU7, ALG5, RPIA, LRRC14, ZFP37, HOXB5, ZNF225, ETS2, RNF6, ARL6IP1, GARIN5A, TMEM109, PDHX, NDUFA10, SOCS2,
FBXO24, POLG, KCMF1, STIM1, CNOT10, MDFIC, GSK3A, ATP5MJ, SETD4, ASPHD2, PDE11A, TRIM68, SAMD14, MOB4, USF2, RWDD4, HS3ST3B1, SOWAHA, RPL41, PHF20, PWP1, THAP1, GPR39, AKT3, DCAF13,
TSSC4, PCNA, ADCK1, ZZEF1, CD24, EXOSC9, RPS7, SEPTIN10, PRR12, ST3GAL3, TMEM126A, MTFR2, CNRIP1, SLF1, CDK12, BTK, ALKBH4, LRP3, SLAIN1, NFE2L1, VASP, HSPE1, GALT, ALMS1, GUK1,
PDAP1, DBI, GLOD4, DPYSL5, ANKRD28, ETV3, CRK, PIH1D2, RBBP6, MAP2K6, PCMTD2, IMPA1, TEF, LUC7L, CENPH, PSMC3, PRR11, PHF12, TIMMDC1, LONP2, CDK2AP2, WDR53, IKBKB, CCDC7, WDR33,
RC3H2, DLL4, PPP2R1A, XRRA1, SCN4B, MORF4L2, MANEAL, TMED7, TYSND1, KBTBD7, WBP2, VDAC2, EIF3I, TFIP11, C19orf53, FRA10AC1, COMMD6, LPCAT4, SEC22A, PTPRG, TMTC4, ZNF230, RNASEK, GTF3C5, BORCS7,
DHX38, GHITM, NQO2, ZNF174, SPAG4, GPD1L, UBE2H, CDC25A, RFC4, EXOC2, FGFR4, FASTKD5, PAAT, ZNF573, SLC30A7, TSC2, ZNF223, ARHGAP27, ATP6V1G2, IL5, KLF5, RINT1, CRTAP, CD72, ZNF772,
TRIAP1, MED23, PML, PHF8, MYO18A, SUGCT, ZFHX4, ATG4A, SHLD1, ING4, KLHDC8B, DMAP1, RAB18, RAB30, DEDD, CCDC126, DNAAF10, ITGB1BP1, LRCH3, C8orf76, RRN3, RHOC, LRRC8D, NUBPL, OGT,
PSMB5, NRF1, QRSL1, UPF3B, SLC20A1, RBM41, PROKR1, LSM11, MAU2, ASB3, ENTR1, WWOX, DAPK2, KANSL1, SPNS1, MRPS22, CENPL, UGP2, COQ4, NLRC5, ACBD7, TRAPPC2B, LOXL2, CHN2, RUFY1,
C19orf38, TTC19, ARMC5, JMY, SHLD3, IFI27L2, PCSK6, ATAD1, ELOB, ARL14EP, RRP1B, AAAS, TBC1D2, FAT1, GHR, ATF5, YJU2B, SKA2, SYS1, TAF1D, RRP12, PTCD2, MARK4, NOC3L, SNRPB,
TMEM144, PPTC7, ADK, TCEANC2, PPP1R37, ADHFE1, VRK1, TBC1D22A, MEF2B, ETV4, PRDX5, GFY, DYNC1H1, CCDC30, TTC12, FNBP1L, ORC3, RBPMS, MAGOHB, C1QL4, EXOSC1, PTPN18, GVQW3, MGST2, PCNX2,
RABL6, GPS2, SLC35B3, B4GALT3, NACAD, NXT1, ZNF436, LRRC71, ERCC1, TLN1, DNAJC12, KBTBD6, SRSF2, FBXW8, PGM3, JSRP1, ZFP2, SHC4, RBM4B, IFTAP, SELENOI, CSNK1A1, DAGLB, TSPAN4, EXTL3,
MED4, EOGT, TXLNA, TMEM234, CALCOCO1, ZBTB45, IAH1, ANKRD13A, EEF1AKMT4-ECE2, INTS2, CRYM, UBTF, KCNA1, RFXANK, RARS2, HMGB1, KAZALD1, DBNDD2, UBTD2, ZSCAN29, NUP107, SMARCD1, RPUSD4, CZIB, SELENOS,
KCTD18, GSPT1, TXNDC15, LIMD1, RUNDC3B, CACNA1A, ZNF281, PLEKHA5, TMEM161A, MFSD11, WTIP, KIAA0825, KCTD2, RPS11, UBE3B, PRKAB2, EEF1A1, TCERG1, IP6K1, SMUG1, ZNF530, ADSS2, DCUN1D4, SIRAL1, MTM1,
ZNF404, PPP1R16A, GPAA1, TAF12, PAPOLA, DRAP1, FEN1, DNAL1, FGFR1, METTL26, AARS2, FZR1, CCDC117, PDZD8, ZNF3, HECA, CIAO1, RPA2, FKRP, NOCT, SH2D3A, SMG6, SNX19, MED31, ITPKA,
CHD1, CDC42BPA, LHX9, SASS6, SPINT2, NUP37, CEP128, PRPF8, ZBED8L, CALU, ZNF721, TRMU, QTRT2, JOSD1, PMEL, TARS1, CKAP2L, GOLGA8B, SHMT2, FUZ, ZNF37A, BAG2, ZBTB26, ZFAND5, RNF2,
GTF2A1, ABCB9, MARCHF7, TAF15, HNRNPR, SRPK2, PLXDC1, CLPTM1L, GGPS1, PTOV1, ACAT2, EHD3, NOP14, TSPAN17, EML6, KYAT1, ELP4, PEX3, SKA3, TTC28, NHS, HIGD2A, PINX1, ZNF644, PRPF4,
WDR76, TDRKH, MAP1S, DNAJC14, HINT2, TANC1, ATXN3, POM121, IFT70A, ZNF850, KIF20B, CLEC16A, CYB5A, CHERP, KCTD17, CDC37, CCNE1, CCDC90B, SMCR8, GTF2B, RAE1, TMEM254, WRNIP1, TIAL1, FAM117A,
DHX33, NUP54, SETMAR, DPP9, MTOR, ZBED11, TMEM116, C6orf52, UBE2L3, LMAN2L, HSD17B4, HACL1, SMARCE1, ANAPC4, PRPF31, CROCC, AURKA, NFKB2, JMJD8, DUS2, RECQL5, CPT1C, MED26, AP1G1, ROR2,
TOR1B, PANK4, CSNK1E, UQCR11, TCEA1, BIRC5, NOL7, FAM110A, ZNF747, TMED3, PHIP, PBX1, VAPA, PCSK1, SRRM5, TRMT10A, TRMT44, RNMT, TCP1, PIK3CD, CERCAM, NMD3, SAR1A, TXNDC17, ORC6,
REEP5, C5orf24, VGLL4, PDCD11, LMTK3, RPRD1B, EBAG9, PTK2B, TMED5, EIF2B3, COPB2, COQ10A, C14orf119, ACTR1A, INPP5B, MINDY1, CEP162, SP110, BCL9L, NUMA1, INIP, TONSL, URB1, POGK, ENO1,
DEPTOR, MRPL10, ATP5PD, DLD, MEA1, TMEM52, UCKL1, NUP93, CIRBP, ADAT3, POLQ, ALDOA, BBX, KPNA1, AXIN1, SIRT2, TRAPPC1, ESPL1, PIGG, TMEM259, B3GNT3, ZNF233, RPLP2, FASTKD2, CSRNP2,
SH3RF2, METTL25B, MASP2, PIK3C3, CDC16, STOX2, ISG20L2, NOL11, ZNF260, PRR14, CASP7, CPEB4, INTS8, ANAPC1, EIF4ENIF1, TXNDC16, KPTN, KANSL3, ARMCX2, S100A11, ACTMAP, PSMD10, RBM27, SF3B1, ZNF774,
ADIPOR2, EFNA3, ZNF549, CCDC86, NSD3, ETFBKMT, MKX, GTF2E1, ULK4, IL23A, ACBD4, PTPN11, COQ3, CFAP61, BABAM1, PNRC1, ZBTB7A, TRAPPC8, MRPL33, NID1, GRM8, MRPL12, BUB3, SAMD4B, GLYCTK,
C1orf74, RPS3A, NELFA, PTCD1, ZNF692, DNAJA3, ETNK2, NAA20, CCDC124, POLR1G, PPP1R12A, ZSCAN18, KRT8, ZYX, HACD3, UBOX5, CALD1, ING2, AGK, DVL2, RFFL, ATG4B, AGBL3, DNAJC2, COA1,
CCDC159, ABLIM2, CARS2, ZFP91-CNTF, CPSF4, AGTPBP1, ZNF84, NUP98, SLC17A5, ASRGL1, CCDC85C, PPP3CB, C2CD5, UBN1, CDC34, ICAM5, CDIPT, BDH2, GALNT4, BCL2L12, PSMC6, SRFBP1, LTBP4, FPGS, LDLRAP1,
SAMD11, CIAPIN1, NLGN1, PPP2CB, PMS2, NR2C2, NTHL1, LYSMD1, SDF2, EHMT2, HYCC2, URB2, UBE2S, MEN1, TAC1, TNPO1, IST1, RRAGA, UPK3BL1, MEX3A, BCAS4, PSMB8, CCDC178, UBQLN4, SLC9B2,
BAZ1A, RHOF, COASY, LRSAM1, KMT2D, HTT, LOXL1, TBC1D23, WEE1, FAM227B, SUPT3H, SAMM50, RRM1, RPAIN, PDCD6, GDE1, RAD50, ZNF605, TMEM70, TSC22D1, SIDT2, MON2, CIZ1, ZSWIM2, SMPD2,
MEF2A, ABHD14B, HSPA1A, ADO, STRADB, SMIM13, INTU, SLC39A13, UNK, ARHGEF11, CEP290, MGAT2, DHX40, MRPS2, CTDSPL2, DIS3, ABHD13, ARHGAP19, RBM28, ZC3H15, FGF13, ZNF587B, ZNF460, TUSC2, NR2F6,
UBC, ZNF582, TM2D3, DNAAF9, HMGN2, SH2D7, DELE1, FAM184A, MORC3, FAM219B, ETNPPL, ZNF736, ZNF286A, EIPR1, CRAT, TRMT5, CCNT1, TM9SF1, ADNP2, TMEM222, RPS28, ZNF148, CACNA2D4, SLC25A37, SLC15A4,
TEFM, RAD17, ANKRD13C-DT, TESC, GMNN, UFSP1, NDUFA5, IFRD2, ESCO2, TEX30, ZC3H11A, MCF2L, ZNF667, RAB3C, CNIH1, STAM2, ALG10, RUNX1, GYS1, HELZ, IGF2BP1, RNF24, RPS13, SLC16A9, DTYMK,
NEK8, OXSR1, TRAPPC4, PKN1, EDARADD, HSPBAP1, MYG1, APPL2, USP5, VEGFA, ZNF780B, SYNRG, MFN2, TUT4, CLN8, LLGL2, LMNA, PREPL, PPP2R5C, CNIH4, SOHLH2, CCDC47, POLR2E, ZNF570, WDR46,
TTC1, HACE1, HARS2, MBD6, RBBP4, AK6, ZNF70, WDR43, HLA-F, ATRIP, RAD9A, CBL, TREX1, NSFL1C, PPP6C, FOXP2, HTRA2, CALB1, GTF3C3, NCAPD3, SIRT1, MNAT1, LIG4, CHP2, P3H3,
PCGF2, ZNF334, SYMPK, CSF1, GPBP1L1, EIF1AD, STK40, FRMD3, B4GALT5, HSP90B1, MYL12B, GIPR, TSEN34, ATP23, MRPL20, MED27, ZNF780A, TXNDC12, POM121C, FAM107B, SAT2, FYN, USP54, SPIRE2, ZNF345,
SUPT6H, ARID3B, ZNF646, LCA5L, NRN1, RPL22, LNPK, USP25, NUP155, CAPRIN2, CCDC171, RPS17, PSMD7, HAUS1, TFRC, SLX9, ZNF746, OGA, BROX, CAPG, CSTPP1, TUBB4B, TRIP11, ADAM10, QPRT,
PIGU, C16orf89, WIPF2, ACTN1, EFNB2, ELP5, STXBP3, ADAMTS19, CALM1, NOP53, BOLA1, DDX23, DLST, CAMLG, ORMDL3, DENND4A, NOL8, QARS1, RBPJ, CUL4A, FAM234A, NDUFB9, H2AC20, PTPN23, COPS7B,
SYBU, ZBTB35, BBS1, ZNF799, SLC35G2, ABCE1, THUMPD3, GOPC, CENPP, MRPL58, SPC25, GTPBP3, C1R, PPP2R3C, GDI2, CCNL1, FKBP15, CCDC174, MAPKAPK5, CTCF, TXNL4B, VRK3, RMND1, PLEKHA8, CHRAC1,
TUBB, WDTC1, NHP2, REXO5, ANK2, SEC61A1, RCBTB2, MRPL32, DDX19B, MAPK1, TSGA10, GGH, FRG1, PRKCI, CDK11B, ATP5F1D, LRP10, NAGK, HIC1, MRPL50, HOMER2, YTHDF2, ATP5PF, TIPARP, ATP5MC3,
TATDN1, CXXC4, CHM, CEP164, RPL13A, RCC1, MTF2, ZFAND2A, PSENEN, PJVK, VTA1, CRELD2, IKBKE, CXXC1, SNRPB2, FOXB2, NKAP, CCNDBP1, ESD, CNOT1, SMC4, ZNF329, NSDHL, PLK3, KMT5A,
ADORA2B, ZW10, CHMP4B, DPF1, DOC2A, UQCC6, ATXN1L, SSB, SEC11C, INO80B-WBP1, SLC68A1, WASHC2A, CDK5RAP1, ZFX, CD2AP, UBE2D1, RPL10A, RACK1, RPN2, TLE6, FERRY3, GFI1B, SMG1, ACADM, SF3A3,
PLEKHG5, BBIP1, PPM1D, BLOC1S6, VPS33B, SETD2, NCOA2, FDPS, SLC25A11, PXMP4, UBAP2L, CIMIP5, NBPF19, IFT88, CDK9, TKFC, KPNA2, PANX1, SLC9A5, DDAH2, ZNF641, RIT1, STIP1, RTN4, UBTD1,
MEPCE, ZFHX2, FAAH, ASB6, NAA35, RPE, ACAD10, ANXA6, UBE3A, TPGS2, ADPRM, BCL11B, RDX, TTC33, PATZ1, NUTF2, PSMF1, ZNF793, APOL2, PSMD1, TMEM101, HAUS5, TK2, EDRF1, MAT2A,
CNPY2, RHBDD3, CNOT9, IMMT, GPD2, DLAT, SLC1A1, RNF145, CNTD1, POLN, NDUFB3, ESS2, CSGALNACT2, PHOSPHO2, ZNF527, LLPH, KIF11, TNKS2, NDUFA7, PSMB6, TZMP1, GPN3, ZNF585B, ZNF599, CIMIP6,
RTL10, SUPT5H, DHRS4L2, NOP56, GLT8D1, CGGBP1, PRICKLE1, NBPF3, SLC66A2, RPL29, TNFAIP1, TP53, IRF6, FUBP3, MRPL24, M6PR, GNA11, CDKL3, URM1, QTGAL, PELP1, MCM2, POLR2J3, FAAH2, VPS16,
ZSCAN2, ICMT, ADRA1A, AURKB, TMEM138, LIN7B, UBXN1, PPAN, IRAK1BP1, CPAP, FNTA, LYPLA2, EFCAB5, WNK1, GTF2IRD1, NFKBIB, NOL12, SSR4, RANBP1, TXN2, TBK1, PGS1, GNL2, NDUFV2, UBA3,
H4C1, ERGIC1, TMEM44, RPS15, INTS12, TSR1, SASH1, RLIM, SCAMP3, ZC2HC1C, TSSK6, HPS5, SNPH, GEMIN5, IFT20, LRR1, TDP1, ODAD3, ZEB2, ACHE, ATE1, UBQLN1, PDLIM7, SETD9, LIN37,
SUV39H2, THEM4, ZNF33B, MOB3A, FBXW11, IPO13, UQCR10, CSNK1G2, ECD, PAPSS2, NDUFB10, SYCP2, PHKA2, ECT2, INTS9, ACBD5, ZFYVE21, CDK11A, CMPK1, CCT8, PLEKHG2, TIMM22, POLR1A, LZTR1, ZNF343,
NME2, DLEU1, BRD9, TAF3, CHGB, NBR1, PRKCSH, DBF4B, BEND6, YWHAG, CNTROB, BTRC, ZFP90, PABPC1L, PRMT7, TMED1, RWDD2B, TOP3B, TEAD2, SCNM1, HCFC1R1, RBBP8, THAP4, KIF2A, ZNF829,
NUDT17, LMAN1, SPRED1, FAM89A, INSYN1, SRRM3, ARID4B, COX14, CIMAP3, ACADVL, PSPH, ADNP, TRMT61A, TXNL1, ACACA, TMBIM4, FGF11, CBLL1, ZNF846, RCHY1, POMGNT2, EVL, CHD9, POFUT3, CD2BP2,
ZNF2, ZNF461, SERF2, ATP6V1G2-DDX39B, MRPL3, EIF3G, NIP7, RSF1, ZNF25, ZFP64, WDR35, ZNF507, RANBP3, HSPH1, PRIM1, SPATA24, PYURF, TRAPPC6B, GRK3, SAR1B, DHRS3, MAIP1, LSM8, SETD3, TEDC2,
MITD1, PHAX, LACC1, SPEF2, TSC22D4, RPL8, THOC1, SPRED2, DPH5, BUB1B, KDM2B, LYRM2, ANKRD10, OXNAD1, PHACTR4, UBE2N, TSC22D2, RPRD1A, AFTPH, VPS13B, RRS1, CTU2, TRIM7, PDS5B, MRPL46,
SESN2, ATXN7L3, SEC16B, REEP6, NUDT19, LRRC40, SIRT3, ATP6V1E1, APC, RIC8A, FASTKD1, CCND3, CHRNB1, LIPT1, KLHL25, TP53TG5, DISC1, GTF2H1, METTL16, SLC2A1, NUP205, ZFYVE16, NBPF9, PHETA1, PPIL6,
RBL1, DESI2, KMT2A, REXO4, MDM2, SF3B4, NIBAN3, CITED2, ATG14, ARMC8, B9D1, FBXO28, PRR15, SNRNP25, SRRT, HAP1, DKC1, ECI2, METTL25, LRPAP1, BCAP31, TBC1D9, MTERF4, ANKRD18A, PNP,
CLN3, DEPDC5, WRAP53, PBLD, MRPS5, TRMT61B, EIF3B, ZNF451, ENTPD2, DCAF8, MIA3, CTNNBIP1, ZNF552, FBXO9, TSLIG1, B4GALT2, EFCAB13, RITA1, NOXA1, ARRB1, ZKSCAN4, TCP11L1, SRRM1, AKAP10, IQCN,
API5, PFDN6, SPAG5, EN2, ADISSP, PES1, COX6A1, MYL6, METTL23, OLIG2, SAMD12, TSNAXIP1, USP44, IMP4, CACFD1, NOLC1, USP21, LRP2BP, C12orf57, LINS1, TVP23B, MAZ, SUCLG1, ANTKMT, SAP30,
PMM2, RPRML, MT1X, RALGAPB, HSPB6, RPS27, ALDH1A2, CFAP298, NDUFB2, ANGEL2, CYP39A1, TADA3, DCPH1, DNAJB5, DFFB, RBM42, MYPOP, FBXO45, RNF167, PDS5A, IGFBP6, VPS37B, MTHFSD, RANGAP1, MRPL44,
ELAC2, MAN2B2, FHIT, KLHL12, DTNB, PSCA, PROX1, PFKM, ATF7, ZNF500, B9D2, MRPL54, MSRB3, AAMP, SSU72, ZNF784, EEF1AKMT3, ABHD14A, ARL6, C18orf32, SCN9A, UBE2D2, SZT2, VPS26C, C11orf91,
RAB2B, JMJD4, TPST1, NHERF2, EFEMP2, TMEM87A, RBM10, SOX7, N4BP2L2, WDR26, APH1A, TMEM167B, ACAP2, POLA1, CTDNEP1, TMEM258, TGIF1, ZNF221, CNOT6, LRBA, GTPBP2, SLC38A6, TMEM8B, MRPL11, NUP50,
ECSIT, UBAP2, YWHAB, USP28, RDH11, IQGAP3, RPP21, NOP58, FAM193B, IFT52, SEMA6C, CCT4, UMPS, SUMF1, MTCP1, TTC4, PDE8A, GATC, NOA1, ABCF2, DAAM1, TRPC4AP, CHTF18, DYRK1A, JARID2,
PRICKLE2, SRRM2, ARID1A, MAP3K12
